SAE1
Homo sapiens, Harmonizome dataset Pathway Commons Protein-Protein Interactions

SUMO1 activating enzyme subunit 1. Posttranslational modification of proteins by the addition of the small protein SUMO (see SUMO1; MIM 601912), or sumoylation, regulates protein structure and intracellular localization. SAE1 and UBA2 (MIM 613295) form a heterodimer that functions as a SUMO-activating enzyme for the sumoylation of proteins (Okuma et al., 1999 [PubMed 9920803]).[supplied by OMIM, Mar 2010] (NCBI Entrez Gene Database, 10055)

Link: http://www.ncbi.nlm.nih.gov/gene/10055
Set type: interacting protein
Association: protein-protein associations from low-throughput or high-throughput protein-protein interaction data
Measurement: association by data aggregation

Genes (108):
AARS1 ADSL APP ARHGAP35 ARID1A ARNT2 ATF7 BAG3 BCL11A BCL6 CACNA1A CALU CSMD1 CUL5 CYP1B1 DDX6 DHPS DNAH9 DPP9 DROSHA E2F1 E2F3 EBF1 EHMT1 EIF2AK3
EIF4ENIF1 ELF1 EPHB6 ERCC5 ETV4 FKBP4 HDAC4 HDAC5 HDAC9 HELZ2 HNF1A HSF4 HSPA1B HSPA2 IDI2 IKBKE IL3RA KDM2A KIF13B KMT2B LPAR2 LPAR4 LPP LSM1 MAPK8IP3
MAX MCM3 MED23 MTMR6 MYC NCOR2 NKRF NPLOC4 OLA1 OSBPL1A OSGEP PANK4 PANX3 PARP12 PCDH9 PDE12 PLPP3 POU2F3 PPARGC1A PPP2R5E PTK2 RANBP2 RANGAP1 RPRD1B SENP7
SIN3A SMO SP100 SPEN SPTLC2 SRP14 SUMO1 SUMO2 SUMO3 TAF1 TBL1XR1 TNFRSF8 TP53 TP53RK TPD52L2 TRAF3IP3 TRAF6 TRIB3 TRMT10A UBA2 UBC UBE2E3 UBE2I UNC79 USP39
UTP6 WDR35 WDR4 WNK4 WNT16 YY1 ZMYND8 ZNF443
